Organism: Homo sapiens
Source: Enrichr library PFOCR Pathways 2023
Set type: genes read from a pathway figure of a published paper
Resource: https://pfocr.wikipathways.org/

Genes (13):
APC, DKK2, EPCAM, FHL2, IFNG, IL13, ILK, JUN, LRP6, MYC, PRKD1, PTEN, TSPAN8

Gene list: PMC6927459 F7
Study: PMC6927459
